GOCC_TRANSFERASE_COMPLEX
Homo sapiens, MSigDB 2026.2.Hs, GO cellular component

transferase complex

Exact source: GO:1990234

Members (1043):
ABAT, ABHD11, ABTB1, ACACB, ACLY, ACTB, ACTBL2, ACTG1, ACTL6A, ACTL6B, ACTL8, ACVR1, ACVR1B, ACVR1C, ACVR2A, ACVR2B, AEBP2, AKAP14, AKAP4, ALG13, ALG14, ALKBH8, AMBRA1, AMFR, AMH,
AMHR2, AMN1, AMT, ANAPC1, ANAPC10, ANAPC11, ANAPC13, ANAPC15, ANAPC16, ANAPC2, ANAPC4, ANAPC5, ANAPC7, ANKIB1, ANKRD9, APPBP2, ARIH1, ARIH2, ARMC5, ARMC8, ASB1, ASB11, ASB12, ASB15, ASB16,
ASB18, ASB2, ASB4, ASB7, ASB9, ASF1A, ASF1B, ASH2L, ATF2, ATG101, ATG12, ATG13, ATG14, ATG16L1, ATG16L2, ATG3, ATG5, ATXN7, ATXN7L3, AUTS2, AZI2, BABAM2, BACC1, BARD1, BCCIP,
BCKDHA, BCKDHB, BCKDK, BCOR, BCORL1, BECN1, BECN2, BMI1, BOD1, BOD1L1, BRAP, BRCA1, BRCA2, BRCC3, BRD1, BRD8, BRPF1, BRPF3, BTRC, BUB1B, BUD23, C9orf72, CAB39, CACYBP, CAND1,
CBLL1, CBX2, CBX4, CBX5, CBX6, CBX7, CBX8, CCIN, CCNA1, CCNA2, CCNB1, CCNB2, CCNB3, CCNC, CCND1, CCND2, CCND3, CCNE1, CCNE2, CCNF, CCNG1, CCNG2, CCNH, CCNI, CCNI2,
CCNJ, CCNJL, CCNK, CCNL1, CCNL2, CCNO, CCNP, CCNQ, CCNT1, CCNT2, CCNY, CDC16, CDC20, CDC20B, CDC23, CDC26, CDC27, CDC7, CDC73, CDK1, CDK10, CDK11A, CDK11B, CDK12, CDK13,
CDK14, CDK15, CDK16, CDK17, CDK18, CDK19, CDK2, CDK3, CDK4, CDK5, CDK5R1, CDK5R2, CDK5RAP3, CDK6, CDK7, CDK8, CDK9, CDKN1A, CDKN1B, CDKN2D, CHD8, CHM, CHML, CHRAC1, CHUK,
CKS1B, CKS2, CLNS1A, CNPPD1, COMMD1, COP1, COPRS, CRBN, CRCP, CREBBP, CSNK2A1, CSNK2A2, CSNK2A3, CSNK2B, CTR9, CTU1, CUL1, CUL2, CUL3, CUL4A, CUL4B, CUL5, CUL7, CUL9, CXXC1,
DAD1, DAPK1, DBF4, DBF4B, DBT, DCAF1, DCAF10, DCAF11, DCAF12, DCAF12L1, DCAF12L2, DCAF13, DCAF15, DCAF16, DCAF17, DCAF4, DCAF4L1, DCAF4L2, DCAF5, DCAF6, DCAF7, DCAF8, DCAF8L1, DCAF8L2, DCUN1D1,
DDA1, DDB1, DDB2, DDOST, DDRGK1, DEPDC5, DET1, DHDDS, DHTKD1, DLAT, DLD, DLST, DMAC2, DMAP1, DNMT3L, DPH1, DPH2, DPM1, DPM2, DPM3, DPY30, DR1, DTL, DYDC1, DYDC2,
DYRK2, E2F6, EED, EID3, ELOB, ELOC, ELOVL6, ENC1, ENY2, EP300, EP400, EP400P1, EPC1, EPC2, EPOP, ERC1, ERCC2, ERCC3, ERCC8, ERH, ERLEC1, ERN1, EXT1, EXT2, EZH1,
EZH2, F13A1, F13B, FAM8A1, FBH1, FBXL12, FBXL13, FBXL14, FBXL15, FBXL16, FBXL17, FBXL19, FBXL2, FBXL20, FBXL21P, FBXL3, FBXL4, FBXL5, FBXL6, FBXL7, FBXL8, FBXO10, FBXO11, FBXO15, FBXO16,
FBXO17, FBXO2, FBXO21, FBXO22, FBXO24, FBXO25, FBXO27, FBXO28, FBXO3, FBXO30, FBXO31, FBXO32, FBXO33, FBXO34, FBXO36, FBXO38, FBXO39, FBXO4, FBXO40, FBXO41, FBXO42, FBXO43, FBXO44, FBXO45, FBXO46,
FBXO47, FBXO48, FBXO5, FBXO6, FBXO7, FBXO8, FBXO9, FBXW10, FBXW11, FBXW12, FBXW2, FBXW4, FBXW5, FBXW7, FBXW8, FBXW9, FEM1A, FEM1B, FEM1C, FIG4, FNTA, FNTB, FXN, FZR1, GAN,
GCSH, GID4, GID8, GLDC, GLMN, GMPPA, GMPPB, GNPTAB, GNPTG, GOLGA7, GOLGA7B, GON7, GPAA1, GPR37, GTF2A1, GTF2A1L, GTF2A2, GTF2B, GTF2E1, GTF2E2, GTF2F1, GTF2F2, GTF2H1, GTF2H2, GTF2H2C,
GTF2H2C_2, GTF2H3, GTF2H4, GTF2H5, GTPBP3, HACL2, HADHA, HADHB, HAS1, HAS2, HAS3, HAT1, HCFC1, HCFC2, HDAC2, HDAC6, HDAC9, HEMK2, HERPUD1, HSD17B10, HSD17B12, IFIT5, IGF1R, IKBKB, IKBKE,
IKBKG, ING3, ING4, ING5, INO80C, INS, INSR, INSRR, IPP, IRAK1, IRAK2, IRAK4, IRS1, ISCU, IVNS1ABP, JADE1, JADE2, JADE3, JARID2, KANSL1, KANSL1L, KANSL2, KANSL3, KAT14, KAT2A,
KAT2B, KAT5, KAT6A, KAT6B, KAT7, KAT8, KBTBD12, KBTBD13, KBTBD2, KBTBD3, KBTBD4, KBTBD6, KBTBD7, KBTBD8, KCMF1, KCTD10, KCTD13, KCTD17, KCTD2, KCTD5, KDM1A, KDM2B, KDM6A, KDM6B, KEAP1,
KGD4, KLHDC1, KLHDC10, KLHDC2, KLHDC3, KLHL1, KLHL10, KLHL11, KLHL12, KLHL13, KLHL14, KLHL15, KLHL17, KLHL18, KLHL2, KLHL20, KLHL21, KLHL22, KLHL23, KLHL24, KLHL25, KLHL26, KLHL28, KLHL29, KLHL3,
KLHL30, KLHL31, KLHL32, KLHL34, KLHL35, KLHL36, KLHL38, KLHL4, KLHL40, KLHL41, KLHL42, KLHL5, KLHL6, KLHL7, KLHL8, KLHL9, KMT2A, KMT2B, KMT2C, KMT2D, KRAS, KRTCAP2, L3MBTL2, LAGE3, LAS1L,
LCOR, LEO1, LMO7, LRR1, LRRC41, LRRC58, LRRC75A, LYRM4, LZTR1, MAD2L2, MAEA, MAGT1, MAP3K5, MAP3K7, MARCHF6, MAT1A, MAT2A, MAT2B, MAVS, MAX, MBIP, MBTD1, MCM3, MCRS1, MEAF6,
MED1, MED10, MED11, MED12, MED13, MED17, MED21, MED30, MED31, MED7, MED8, MEGF8, MEN1, METTL1, METTL14, METTL15, METTL3, METTL4, METTL5, METTL6, MGA, MIB2, MKLN1, MMS19, MNAT1,
MOCS2, MORF4L1, MORF4L2, MRGBP, MSL1, MSL2, MSL3, MSL3B, MTF2, MTO1, MYCBP2, MYD88, MYZAP, NAA10, NAA11, NAA15, NAA16, NAA20, NAA25, NAA30, NAA35, NAA38, NAA50, NASP, NCCRP1,
NCOA6, NDUFAB1, NEDD4, NEK10, NFS1, NRBF2, NSMCE1, NSMCE2, NSMCE3, NSMCE4A, NUS1, OGDH, OGDHL, OGT, ORMDL1, ORMDL2, ORMDL3, OS9, OSGEP, OST4, OSTC, OTULIN, PAF1, PAGR1, PARD3,
PARD6A, PAXIP1, PCGF1, PCGF2, PCGF3, PCGF5, PCGF6, PCMTD1, PCNA, PDCD6, PDHA1, PDHA2, PDHB, PDHX, PDK1, PDK2, PDSS1, PDSS2, PEF1, PELP1, PEX10, PEX12, PEX2, PFKFB1, PFKFB2,
PFKFB3, PFKL, PFKM, PFKP, PGGT1B, PHC1, PHC2, PHC3, PHF1, PHF19, PHF20, PHF20L1, PHIP, PHKA1, PHKA2, PHKB, PHKG1, PHKG2, PIAS4, PIGA, PIGC, PIGH, PIGK, PIGM, PIGP,
PIGQ, PIGS, PIGT, PIGU, PIGV, PIGX, PIGY, PIK3C3, PIK3CA, PIK3CB, PIK3CD, PIK3CG, PIK3R1, PIK3R2, PIK3R3, PIK3R4, PIK3R5, PIK3R6, PIKFYVE, PKLR, PLAA, POLA1, POLA2, POLD1, POLD2,
POLD3, POLD4, POLE, POLE2, POLE3, POLE4, POLG, POLG2, POLR1A, POLR1B, POLR1C, POLR1D, POLR1E, POLR1F, POLR1G, POLR1H, POLR2A, POLR2B, POLR2C, POLR2D, POLR2E, POLR2F, POLR2G, POLR2H, POLR2I,
POLR2J, POLR2J2, POLR2J3, POLR2K, POLR2L, POLR2M, POLR3A, POLR3B, POLR3C, POLR3D, POLR3E, POLR3F, POLR3G, POLR3GL, POLR3H, POLR3K, POLRMT, POMT1, POMT2, POTEE, POTEF, POTEI, POTEJ, POTEKP, PRAME,
PRAMEF1, PRAMEF10, PRAMEF11, PRAMEF12, PRAMEF13, PRAMEF14, PRAMEF15, PRAMEF17, PRAMEF18, PRAMEF19, PRAMEF2, PRAMEF20, PRAMEF22, PRAMEF25, PRAMEF26, PRAMEF27, PRAMEF33, PRAMEF4, PRAMEF5, PRAMEF6, PRAMEF7, PRAMEF8, PRAMEF9, PRDM4, PRIM1,
PRIM2, PRKAA1, PRKAA2, PRKAB1, PRKAB2, PRKACA, PRKACB, PRKACG, PRKAG1, PRKAG2, PRKAG3, PRKAR1A, PRKAR1B, PRKAR2A, PRKAR2B, PRKCI, PRKDC, PRKN, PRKX, PRMT1, PRMT5, PRPF31, PRPS1, PRPS1L1, PSG9,
PYCARD, PYDC1, QTRT1, QTRT2, RAB40A, RAB40C, RABGGTA, RABGGTB, RAD18, RAD51, RAF1, RAMAC, RANBP10, RANBP2, RANBP9, RANGAP1, RB1, RB1CC1, RBBP4, RBBP5, RBBP7, RBCK1, RBFA, RBM15, RBM15B,
RBX1, RCHY1, RCOR1, REV3L, RHOBTB2, RING1, RIOK1, RMND5A, RMND5B, RNF11, RNF123, RNF14, RNF144A, RNF144B, RNF168, RNF19A, RNF19B, RNF2, RNF20, RNF217, RNF31, RNF40, RNF7, RNF8, RNMT,
RPN1, RPN2, RTF1, RUVBL1, RUVBL2, RYBP, SAMD11, SAMD7, SARS1, SEL1L, SENP3, SEPSECS, SESN2, SETD1A, SETD1B, SF3B3, SF3B5, SGF29, SHARPIN, SIRT1, SKIC8, SKP1, SKP2, SLF1, SLF2,
SMC5, SMC6, SMCR8, SMG1, SMG8, SMG9, SMURF2, SNRPB, SNRPD1, SNRPD2, SNRPD3, SNRPE, SNRPF, SNRPG, SNW1, SOCS2, SOCS7, SPOP, SPOPL, SPSB1, SPSB2, SPSB3, SPSB4, SPTLC1, SPTLC2,
SPTLC3, SPTSSA, SPTSSB, STING1, STK11, STRADA, STRADB, STT3A, STT3B, STUB1, SUGT1, SUMO4, SUPT20H, SUPT20HL1, SUPT20HL2, SUPT3H, SUPT7L, SUZ12, SYVN1, TAB1, TAB2, TAB3, TADA1, TADA2A, TADA2B,
TADA3, TAF1, TAF10, TAF11, TAF11L10, TAF11L11, TAF11L12, TAF11L13, TAF11L14, TAF11L2, TAF11L3, TAF11L4, TAF11L6, TAF11L7, TAF11L8, TAF11L9, TAF12, TAF13, TAF1L, TAF2, TAF3, TAF4, TAF4B, TAF5, TAF5L,
TAF6, TAF6L, TAF7, TAF7L, TAF8, TAF9, TAF9B, TANK, TBC1D5, TBK1, TBKBP1, TBP, TBPL1, TCEA1, TENT2, TERT, TEX10, TFDP1, TGFB1, TGFB3, TGFBR1, TGFBR2, THG1L, THUMPD2, THUMPD3,
TIFA, TMEM183A, TMEM183BP, TMEM258, TNFAIP1, TOPORS, TP53RK, TPRKB, TRAF2, TRAF3, TRAF6, TRAF7, TREX1, TRIM21, TRIM27, TRIM37, TRIM40, TRMT10C, TRMT11, TRMT112, TRMT6, TRMT61A, TRMT61B, TRPC4AP, TRRAP,
TSPAN17, TUFT1, TUSC3, UBAC1, UBE2A, UBE2B, UBE2C, UBE2E1, UBE2I, UBE2J1, UBE2J2, UBE2L3, UBE2N, UBE2S, UBE2U, UBE2V1, UBE2V2, UBE3D, UBE4A, UBE4B, UBR1, UBR2, UBR3, UBR4, UBXN8,
UFL1, UGT3A1, UGT3A2, ULK1, USP22, USP33, USP47, USP7, UTY, UVRAG, VAC14, VCP, VHL, VIRMA, VPS72, WDFY3, WDR26, WDR4, WDR5, WDR77, WDR82, WDTC1, WTAP, WWP2, XRCC5,
XRCC6, YAF2, YEATS2, YEATS4, YPEL5, ZBTB7A, ZC3H13, ZDHHC9, ZER1, ZNF335, ZNFX1, ZSWIM4, ZSWIM5, ZSWIM6, ZSWIM8, ZYG11A, ZYG11B, ZZZ3
